GO term: peptidoglycan transmembrane transporter activity
Species: Sus scrofa
Database: Gene Ontology annotations
Description: Enables the transfer of peptidoglycans, a class of glycoconjugates found in bacterial cell walls, from one side of a membrane to the other.
Identifier: GO:0015647
Synonyms: murein transporter activity
Parent terms: is a macromolecule transmembrane transporter activity; is a carbohydrate derivative transmembrane transporter activity
Aspect: molecular function
Evidence codes: IEA electronic annotation

Genes annotated directly (2):
- SLC15A3 (solute carrier family 15 member 3): enables, IEA
- SLC15A4 (solute carrier family 15 member 4): enables, IEA
